Phenotype: orbit
Species: Danio rerio
Database: ZFIN single-gene phenotypes, by affected structure or process
Description: Anatomical space that is the concavity containing the eye.
Identifier: ZFA:0005558
Parent terms: is a anatomical space
Aspect: zebrafish anatomy

Genes whose perturbation gives this phenotype (5):
- ssbp1 (single-stranded DNA binding protein 1): (edematous) WT + MO3-ssbp1 ZDB-PUB-190925-15
- bum: (constricted) bum<tg413/tg413> ZDB-PUB-150331-5
- pmela (premelanosome protein a): (neoplasm protruding) pmela<th236a/th236a> ZDB-PUB-970210-32
- coq8b (coenzyme Q8B): (edematous) AB + MO3-coq8b + MO4-tp53 ZDB-PUB-140108-19; (edematous) AB + MO1-coq8b + MO4-tp53 ZDB-PUB-140108-19; (edematous) AB + MO2-coq8b + MO4-tp53 ZDB-PUB-140108-19
- emp2 (epithelial membrane protein 2): (edematous) emp2<mi1007/mi1007>; mi1009Tg; rw0144Tg (AB) ZDB-PUB-150813-9; (edematous) emp2<mi1008/mi1008>; mi1009Tg; rw0144Tg (AB) ZDB-PUB-150813-9
